Organism: Rattus norvegicus
Source: Rat Genome Database disease ontology annotations
Further genes annotated only to more specific terms: 1961
Evidence codes: ISO sequence orthology

Genes annotated directly (6):
- Bap1 (BRCA1 associated deubiquitinase 1): ISO from CTD PMID:25231345
- Msh2 (mutS homolog 2): ISO from ClinVar PMID:18383312
- Pdcd10 (programmed cell death 10): ISO PMID:19506228
- Runx1 (RUNX family transcription factor 1): ISO from ClinVar PMID:23753029
- Tp53 (tumor protein p53): ISO from CTD PMID:26192916
- Ube2a (ubiquitin-conjugating enzyme E2A): ISO from ClinVar PMID:25741868

Disease: Central Nervous System Neoplasms
Benign and malignant neoplastic processes that arise from or secondarily involve the brain, spinal cord, or meninges.
Identifier: DOID:9007701
Synonyms: central nervous system tumor; central nervous system tumors; neoplasm of central nervous system; neoplasm of the central nervous system; primary central nervous system neoplasms
Parent terms: is a central nervous system disease; is a Nervous System Neoplasms
Child terms with annotated genes: central nervous system benign neoplasm (68); central nervous system cancer (1883); Central Nervous System Cysts (42); Spinal Cord Neoplasms (30); Meningeal Neoplasms (46); Brain Neoplasms (1886)
